# kaempferol

Organism: Homo sapiens
Source: DSigDB
Evidence: PubChem bioassay activity

Targets (26):
- STK16 (serine/threonine kinase 16)
- CTDSP1 (CTD small phosphatase 1): IC50 9.933 uM
- NR3C1 (nuclear receptor subfamily 3 group C member 1)
- PAFAH1B3 (platelet activating factor acetylhydrolase 1b catalytic subunit 3)
- ESR1 (estrogen receptor 1): Potency 7.9433 uM; Potency 8.9125 uM; Potency 18.4309 uM; Potency 21.7975 uM
- AR (androgen receptor): Ratio Potency (uM) 26.4083 uM
- NR1I2 (nuclear receptor subfamily 1 group I member 2): Potency 44.6684 uM
- POLH (DNA polymerase eta): Potency 25.1189 uM
- CYP19A1 (cytochrome P450 family 19 subfamily A member 1)
- HPGD (15-hydroxyprostaglandin dehydrogenase): Potency 28.1838 uM
- CYP3A4 (cytochrome P450 family 3 subfamily A member 4): Potency 15.8489 uM
- CYP2C9 (cytochrome P450 family 2 subfamily C member 9): Potency 15.8489 uM
- PIM2 (Pim-2 proto-oncogene, serine/threonine kinase)
- CYP1A2 (cytochrome P450 family 1 subfamily A member 2)
- AHR (aryl hydrocarbon receptor): AhR Potency (uM) 30.5133 uM; AhR Potency (uM) 44.5532 uM
- ADAM17 (ADAM metallopeptidase domain 17)
- RACGAP1 (Rac GTPase activating protein 1): IC50 44.49 uM
- GSK3B (glycogen synthase kinase 3 beta): EC50_uM 11.59 uM
- HIF1A (hypoxia inducible factor 1 subunit alpha): Potency 1.5849 uM
- CHRM1 (cholinergic receptor muscarinic 1)
- POLI (DNA polymerase iota): Potency 79.4328 uM
- ADAM10 (ADAM metallopeptidase domain 10)
- NFE2L2 (NFE2 like bZIP transcription factor 2): Potency 21.6899 uM
- CYP2D6 (cytochrome P450 family 2 subfamily D member 6 (gene/pseudogene)): Potency 10.0 uM; Potency 15.8489 uM
- PPARG (peroxisome proliferator activated receptor gamma)
- MAPT (microtubule associated protein tau): Potency 12.5893 uM
